# BIOCARTA_TGFB_PATHWAY

Organism: Mus musculus
Source: MSigDB 2026.2.Mm, BioCarta pathways

TGF beta signaling pathway. TGF-beta regulates growth and proliferation of cells, blocking growth of many cell types. The TGF-beta receptor includes type 1 and type 2 subunits that are serine-threonine kinases and that signal through the SMAD family of transcriptional regulators. Defects in TGF-beta signaling, includes mutation in SMADs, have been associated with cancer in humans. Prior to activation, receptor regulated SMADs are anchored to the cell membrane by factors like SARA (SMAD Anchor for Receptor Activation) that brings the SMADs into proximity of the TGF receptor kinases. Binding of TGF induces phosphorylation and activation of the TGF-beta R1 receptor by the TGF-beta R2 receptor. The activated TGF-beta R1 phosphorylates SMAD2 and SMAD3, which bind to the SMAD4 mediator to move into the nucleus and form complexes that regulate transcription. SMADs regulate transcription in several ways, including binding to DNA, interacting with other transcription factors, and interacting with transcription corepressors and coactivators like p300 and CBP. SMAD-7 represses signaling by other SMADs to down-regulate the system. Other signaling pathways like the MAP kinase-ERK cascade are activated by TGF-beta signaling, modulate SMAD activation. SnoN also regulates TGF-beta signaling, by binding to SMADs to block transcriptional activation. TGF-beta signaling causes degradation of SnoN, releasing SMADs to regulate transcription, and also activates expression of SnoN, to down-regulate SMAD signaling at later times.

Members (17):
Apc Cdh1 Crebbp Ep300 Map2k1 Map3k7 Mapk3 Skil Smad2 Smad3 Smad4 Smad7 Tgfb1 Tgfb2 Tgfb3 Tgfbr1 Tgfbr2
